PI4K2B
Homo sapiens, miEAA, miRTarBase mature

microRNAs (56):
hsa-miR-6821-5p, hsa-miR-6865-3p, hsa-miR-24-3p, hsa-miR-503-5p, hsa-miR-4469, hsa-miR-324-3p, hsa-miR-6852-5p, hsa-miR-506-3p, hsa-miR-6742-3p, hsa-miR-548l, hsa-miR-6890-3p, hsa-miR-3714, hsa-miR-4284, hsa-miR-3973, hsa-miR-646, hsa-miR-660-3p, hsa-miR-1224-3p, hsa-miR-18a-3p, hsa-miR-424-5p, hsa-miR-203a-3p, hsa-miR-1304-3p, hsa-miR-196a-3p, hsa-miR-4524b-5p, hsa-miR-4524a-5p, hsa-miR-15a-5p,
hsa-miR-1260a, hsa-miR-4638-5p, hsa-miR-6741-3p, hsa-miR-1913, hsa-miR-15b-5p, hsa-miR-124-3p, hsa-miR-4799-5p, hsa-miR-3140-3p, hsa-miR-1343-3p, hsa-miR-497-5p, hsa-miR-6783-3p, hsa-miR-1260b, hsa-miR-1307-3p, hsa-miR-1470, hsa-miR-939-3p, hsa-miR-4772-3p, hsa-miR-195-5p, hsa-miR-208a-5p, hsa-miR-3910, hsa-miR-186-3p, hsa-miR-208b-5p, hsa-miR-1255b-2-3p, hsa-miR-887-5p, hsa-miR-510-3p, hsa-miR-3122,
hsa-miR-16-5p, hsa-miR-450a-1-3p, hsa-miR-3913-5p, hsa-miR-4667-3p, hsa-miR-6513-5p, hsa-miR-6838-5p
